Organism: Homo sapiens
Source: Gene Ontology annotations
Aspect: biological process
Evidence codes: IBA biological aspect of ancestor; IDA direct assay; IEA electronic annotation; ISS sequence or structural similarity

Genes annotated directly (10):
- HTR1F (5-hydroxytryptamine receptor 1F): involved in, IDA PMID:34239069; IDA PMID:35610220; IDA PMID:35835867; IBA; 1 more
- GNAO1 (G protein subunit alpha o1): involved in, IDA PMID:29925951; IBA
- HTR1B (5-hydroxytryptamine receptor 1B): involved in, IDA PMID:1315531; IDA PMID:29925951; IDA PMID:35610220; IBA; 1 more
- HTR5A (5-hydroxytryptamine receptor 5A): involved in, IDA PMID:35610220; IDA PMID:9865521; IEA
- GNAI1 (G protein subunit alpha i1): involved in, IDA PMID:33762731; IDA PMID:34239069
- ADCY6 (adenylate cyclase 6): involved in, ISS
- HTR4 (5-hydroxytryptamine receptor 4): involved in, IBA
- HTR1E (5-hydroxytryptamine receptor 1E): involved in, IDA PMID:33762731; IDA PMID:35610220; IBA; IEA
- HTR1D (5-hydroxytryptamine receptor 1D): involved in, IDA PMID:33762731; IBA; IEA
- HTR1A (5-hydroxytryptamine receptor 1A): involved in, IDA PMID:33762731; IDA PMID:35610220; IDA PMID:8393041; IBA; 1 more

GO term: adenylate cyclase-inhibiting serotonin receptor signaling pathway
An adenylate cyclase-inhibiting G protein-coupled receptor signaling pathway initiated by serotonin binding to its receptor, and ending with the regulation of a downstream cellular process.
Identifier: GO:0007198
Synonyms: serotonin receptor, adenylate cyclase inhibiting pathway
Parent terms: is a adenylate cyclase-inhibiting G protein-coupled receptor signaling pathway; is a G protein-coupled serotonin receptor signaling pathway
